Organism: Homo sapiens
Source: MSigDB 2026.2.Hs, GO molecular function

Members (8):
- CDADC1 (cytidine and dCMP deaminase domain containing 1)
- DESI1 (desumoylating isopeptidase 1)
- DHX9 (DExH-box helicase 9)
- EI24 (EI24 autophagy associated transmembrane protein)
- GOLGA2 (golgin A2)
- KPNB1 (karyopherin subunit beta 1)
- RB1 (RB transcriptional corepressor 1)
- TPX2 (TPX2 microtubule nucleation factor)

Set: GOMF_IMPORTIN_ALPHA_FAMILY_PROTEIN_BINDING
importin-alpha family protein binding
Exact source: GO:0061676
